GO term: monoatomic anion transmembrane transporter activity
Species: Aspergillus nidulans FGSC A4
Database: Gene Ontology annotations
Description: Enables the transfer of a negatively charged ion from one side of a membrane to the other.
Identifier: GO:0008509
Synonyms: anion transporter activity
Parent terms: is a monoatomic ion transmembrane transporter activity
Child terms with annotated genes: monoatomic anion channel activity (5); chloride transmembrane transporter activity (6); monoatomic anion:monoatomic cation symporter activity (1); fluoride transmembrane transporter activity (1)
Aspect: molecular function
Evidence codes: IDA direct assay

Genes annotated directly (1):
- ANIA_02251 (protein BEST1): enables, IDA PMID:21596151

Further genes annotated to more specific terms (7):
ANIA_02132 ANIA_02308 ANIA_04402 ANIA_04478 ANIA_06107 ANIA_06311 ANIA_06909
